Organism: Gallus gallus
Source: Gene Ontology annotations
Aspect: molecular function
Evidence codes: IEA electronic annotation; ISS sequence or structural similarity

Genes annotated directly (5):
- ATP12A (ATPase H+/K+ transporting non-gastric alpha2 subunit): enables, IEA
- ATP1A1 (ATPase Na+/K+ transporting subunit alpha 1): enables, IEA
- ATP1A2 (ATPase Na+/K+ transporting subunit alpha 2): enables, IEA; ISS
- ATP1A3 (ATPase Na+/K+ transporting subunit alpha 3): enables, IEA; ISS
- ATP1B1 (ATPase Na+/K+ transporting subunit beta 1): enables, IEA

GO term: P-type sodium:potassium-exchanging transporter activity
Enables the transfer of a solute or solutes from one side of a membrane to the other according to the reaction: ATP + H2O + Na+(in) + K+(out) = ADP + phosphate + Na+(out) + K+(in).
Identifier: GO:0005391
Synonyms: P-type sodium:potassium-exchanging ATPase activity; sodium/potassium-exchanging ATPase activity; sodium/potassium-transporting ATPase activity; sodium:potassium exchanging ATPase activity; sodium:potassium-exchanging ATPase activity
Parent terms: is a P-type sodium transporter activity; is a P-type potassium transmembrane transporter activity
